# Dorsal peduncular area

Organism: Mus musculus (genes given as human orthologs)
Source: Harmonizome dataset Allen Brain Atlas Adult Mouse Brain Tissue Gene Expression Profiles
Set type: tissue
Association: gene-tissue associations by differential expression of gene across tissues
Measurement: gene expression by in situ hybridization

High expression (848):
RDH12, C9orf43, LRCH4, NUP210L, MCTP1, ENDOG, KIAA0040, HLA-A, MARCHF11, ZFP2, ORMDL2, PIERCE1, GZMA, SH2D6, FSCN2, SRSF9, RAPSN, SIRPB1, LYZL1, WDR25, MRGPRD, POLR1H, FCER1G, OR52B2, TCEANC,
TAF6L, FIGLA, TBC1D30, ADAMTS13, DDR2, R3HDML, TMEM69, GDPD4, PRF1, DUT, CDKN3, METAP1, MATCAP1, IGSF1, CERS3, ENTPD8, CLEC4A, BDP1, PPP1R35, VCL, A3GALT2, NUBPL, S100A4, COX7A1, GJB4,
NXPE4, ANKRD17, PM20D2, SFRP4, TDRD6, GADD45G, CST6, CLDN19, VPS29, LYPLAL1, TENT4B, KCNG2, SLC22A2, HOXC9, HELT, CATSPERD, AMBP, VPS35, CDKN2A, SLC9B1, TBC1D12, USP51, RHOH, ZBED5, MYOT,
BST1, NFIB, PPP6C, GEMIN6, MARCHF1, ETFBKMT, PTPN1, HOXD13, SOX17, CDH13, ERI1, ARHGAP42, KCNK9, GXYLT1, FBXO47, KRT17, CTTNBP2NL, CIMIP5, DDOST, AMPD1, TNFSF13B, IFNGR2, NDST3, HOXB4, C8orf58,
PCSK5, STRA13, RAB44, XIRP1, L3HYPDH, KANK1, TFPI2, PCDHGB1, AKAP7, SLC7A7, SLC35D2, GPRC5A, UXT, LY9, PLIN3, SLC45A2, COX15, BRPF3, NMUR2, NCCRP1, SMCO2, IGSF21, DUOX1, MOV10L1, TRAPPC3L,
WDR20, DUSP2, MMP21, QRFPR, CHMP6, KLHL42, CHEK1, CRY1, CHAC2, RNF183, S100G, SLC35A3, MAP2K2, NEIL2, SLCO1A2, PPP3R2, LIPF, PUM1, HAT1, TXNDC17, AIPL1, TAAR6, ANKDD1B, CENPO, SLC60A1,
HOXA6, DNAL1, OSBPL11, SCP2D1, TOMM40, GCAT, GPRC6A, FAM3C, LARGE2, SSMEM1, BMP2K, GBGT1, C5orf63, NSUN3, GUF1, HHATL, LOC100505767, LAS1L, SEMA3A, CPSF4L, RANBP17, MAMSTR, NME6, GOLGA4, STAT2,
DCSTAMP, MED9, CDH16, FCN1, ERICH3, NIPAL3, TMEM87A, FER1L5, PGGHG, ATP6V0C, SLC44A5, ATXN3, TEKT3, TP53I13, CD274, BACE2, TAFA4, FOXI1, CBL, PKP4, VAC14, CCNYL1, SCAMP5, INHBC, CCN3,
STON2, AP1M2, VAMP5, SCRN3, WDR47, CD68, PLD4, GK2, TYW5, COL7A1, DHRS9, H3C15, BAIAP2L2, ZFR, LTBP1, SCN3A, PPP1R3B, UBN1, CLDN9, TNFRSF10A, OIP5, TESPA1, P2RY14, GTPBP4, ALKBH1,
ARHGEF39, PNPLA5, C7, CDH17, OR1L8, SUN3, ARPC3, DNAJC19, TPRG1, SELPLG, NBEAL2, SPATA25, SAPCD2, BMP2, TAS2R42, ENPP4, MYO3A, PSMA8, AQP8, ALDOB, FBXO48, ASF1B, CXCL12, BIVM, UTS2B,
ANKRD45, TMEM63C, GTPBP2, BCORL1, TNIK, SLC38A5, SERPINA5, NEUROG2, FBXO4, ASTL, GABPA, MATN2, SRD5A2, MAPK12, OR7C1, SYCP3, CCDC175, ABCB11, MCOLN3, FBXL14, IGF1, ARHGEF28, TMEM94, OR8H1, GAL3ST2,
PPARA, APOF, TFAP2E, SLC66A1, IFT52, CEACAM19, ASB12, CD180, TEX9, LDLRAD3, ALDH3A1, PRSS12, SERPINA12, DKK4, C18ORF21, DCUN1D3, GLB1L3, ELP4, CCL5, UNC93A, TBK1, COPZ1, HSPG2, GPAT3, DNMT3L,
CCDC185, OC90, CACNA1S, PUS3, SNW1, ABHD12, DMXL2, CD177, IPO5, GUCY1B1, LRRC38, KIRREL2, PTX4, ANGPTL4, PORCN, WNT5B, PLCH1, OR1N2, C1QTNF3, HILPDA, LRRC25, PDLIM1, STXBP2, SMIM7, CHN1,
CLDN8, ABR, BFSP2, KRT82, HMOX1, SYT17, PLPP7, GRK3, KCNH6, NASP, BBS1, CAMP, IMP4, OR4K1, TECRL, CAPSL, CATSPERB, ABI1, LIPT1, CFAP299, MTARC2, KLHL32, CLHC1, ZNF778, TFF3,
RBM45, NLGN1, GRK5, ART3, NCAPG2, ATP6V0B, SHISA5, BMP3, MMP7, ARFIP1, STMND1, SMPX, PLA2G4D, MTMR6, DCST1, PPFIBP1, DOCK8, PCNX2, AKNA, CS, WDR59, SLC25A14, SEC61B, TNN, RIMS4,
IQCH, GPR65, TTLL6, KCNIP3, LAMP2, CNTN1, ATP6V0D1, CXADR, TOM1L1, KCND1, ZNF408, KRT15, DLX4, ASCC3, UBE2K, EMC2, FRZB, WIF1, GRAMD2A, OTUB2, E4F1, LDHA, TECPR2, MLANA, ZKSCAN2,
OR4E2, SNCA, UCHL3, AZIN1, ZNF420, EMSY, ZNF444, CACNG1, NDNF, OTC, RHOT2, MAP3K10, ADCK5, CORT, PCDHGA11, IQCK, PGAP1, CAPS2, MAS1, RAD52, HACL2, IL11RA, LRIT1, COG3, ANKS3,
TATDN3, CREG2, MPDZ, DIO3, OCEL1, CHRNG, TCF15, KLHL27, TMEM245, AANAT, NHP2, C5orf34, BLOC1S3, TRMT1, DSG1, CFAP58, B3GAT1, DHX9, SUB1, STX7, IGBP1, THRA, ZBTB33, SYNE4, HIVEP1,
PRKCE, PRP4K, PRR15L, SLC3A2, BPIFA3, WHR1, VPS26B, OR51D1, SLC40A1, LOC730159, RPL7L1, ANKFN1, ZFAND5, NCOA3, AP3M2, PDGFC, IDS, IL36A, SLC30A10, CSGALNACT1, HOXD4, GINS1, GDF15, AFG1L, MICAL2,
FTMT, ACOT4, RORC, UBR3, ZNF174, ALG5, DXO, ARPC1A, NCKAP1L, RAC1, MRNIP, WDR37, CRKL, ARMC8, ACOT1, FAM227B, TGDS, CFAP90, HNRNPAB, SLA, FRY, PRDX2, CEP89, KIF4A, RAPGEF5,
DEDD, RAB22A, MFGE8, LRRC15, OXTR, ETS2, TRMT10C, APBB3, MBD4, PLEKHA2, ARL14, BAK1, GSDMA, ATL1, CACNG8, ZNF729, PDE1A, ZNF14, RGS14, SLC1A7, OR4K5, SLC43A3, CRABP1, OR2T6, TMEM126A,
DPP4, HEPHL1, SWI5, RASGEF1A, SPACA1, PAN2, FTCD, CDK13, NAT8B, ZNF365, MKRN2OS, PNMA2, KCNT2, SLC27A3, IFI16, ITGB3BP, DEUP1, PCDHA13, CA1, SETDB1, ASPM, EHF, MYCBP, OR1Q1, DENND1A,
SKP2, CD19, CALHM4, PIWIL2, FCRLA, PGAM5, SFMBT2, WDR45, IL5, CLEC1A, SEMA3G, GOLM2, CDKL3, SYT5, ELF3, LGALS3, FBXL7, FAM234B, NAGK, PLPP5, ZNF786, COX19, C8orf34, UTP4, SMC4,
CASP16P, VPS33A, RTN4RL2, DYNLL1, RALA, VAMP4, GABRR2, NLGN2, NEDD1, CXXC1, SYDE2, BICDL2, CSNK1A1, DDIT3, TRAPPC6A, CTRC, HMCN1, CHST6, HSPBP1, TCAF1, MED13L, SERPINI1, RBIS, TBX2, TEAD4,
PPM1E, CSN3, GRIA3, KIAA1217, LYZL4, GNPDA2, OR51F2, NPC1L1, ISG20L2, B3GNT3, PEX26, POLR2J, TRMT1L, LNX2, UBQLN3, KRT1, CABIN1, RAB8B, CD3D, SLC35F1, C4orf17, SOX11, HES1, DDX50, LRP4,
SLC39A2, CD2BP2, CLMB, SLC12A1, NHLRC3, TM4SF20, CFAP20DC, MAN1C1, ELL2, DSCAML1, POP5, LMX1B, USP37, GRID1, CIB4, SLC49A4, FOXJ2, SEPHS1, RAB7A, EIF4B, NAGS, LANCL2, PROM1, PALMD, CYB5R2,
AKAP14, SP6, RPRD1A, GPM6A, MAPK8IP3, PSME4, SLC41A1, PTPRT, MBTPS2, PPP1R3F, ZNF266, GATA5, MORN4, TAFA2, CCDC122, TMEFF1, FIS1, OR4Q3, C1QTNF7, TNFAIP2, PPP1R1A, TMED7, KCNB2, DDX6, CSNK1G1,
WDCP, ARPC5, RTN4IP1, GRB2, SYF2, SCN2A, PHKA2, HSP90AB1, CEP15, TNFAIP3, MESP1, BTRC, TBC1D14, DDX19A, NUP188, TNNC1, TRIM6, CLEC7A, BCL2A1, IRAK1BP1, RNASEL, RPL15, EIF2S1, TBC1D8B, SLC25A21,
ADAM10, NMNAT1, STXBP5, FBXW7, PTGS1, LGR6, EXD2, ADGRB1, CNRIP1, PLB1, TPO, TMEM121, ACBD4, CHRM1, CCNY, SH3BGRL3, PLCD3, SEC61A2, FAT4, KCNK4, TEX264, LDLRAD4, ZNF518A, CSNK2A1, DYDC2,
PIN1, ELP5, MTFP1, SYNGR1, XKR4, SLC13A2, MAP3K2, WDR17, RGS11, ZFP28, PTHLH, SCHIP1, TMEM131L, SH2D5, SELENOV, ELOVL7, CRYM, CRIP1, PIGX, CPSF1, CCDC27, OPCML, CALR3, BRME1, ZNF382,
MYH10, GDA, KNL1, GNG12, COPS7A, PRPSAP1, PTPRA, MLLT11, GATC, NMRAL1, RAP2A, VAMP2, NIPSNAP2, HIVEP3, ATP5PD, DHFR, ZDHHC18, NSG2, FUT7, PAOX, WDR70, GABRR1, PTX3, YDJC, NDUFAF8,
TEDC1, PIK3C2A, C11orf91, SCOC, MORN5, NOX1, ESR2, ING5, METTL9, RASL12, TMEM240, MAPK1, CENPE, KANSL1L, GK5, ABI2, SOX5, ROGDI, CSMD1, FAM180A, DNM1, BDNF, MTMR3, CHL1, STMN1,
CDK5RAP1, B3GALT2, CCL1, GNRH1, EFCAB5, TPR, EPHA7, KCNG3, CIDEA, FBXL19, APOLD1, C20orf173, CNIH2, CTH, TEDDM1, NMT1, PRKD3, NAPEPLD, NSMF, VDR, HOOK1, EVI5, CEP112, FANCM, RBM7,
C6orf62, NIPSNAP1, LIPH, COL6A1, ATP6V0E2, WNT7B, MGAT4C, DCX, TCEAL6, PNLIPRP1, TCHP, TSLP, KCNG1, PIH1D1, PIK3AP1, CYFIP2, DDX3Y, FOSL2, PGLYRP3, TATDN1, PREX1, PHF13, SUPT6H

Low expression (732):
FMN1, TNNI2, NFKBIB, GCK, GFRA4, OPLAH, SLC39A8, ADAP2, SPG7, GPLD1, PRKD1, ACTL9, CCDC68, MCC, GGT1, CATSPER1, EPHB4, RSPO4, PRR15, CITED1, TTC34, OR52D1, AGMAT, SLC35G1, DDIAS,
ADPGK, TMEM154, SOX21, FBN2, AEBP1, ADGRG3, SCN9A, ST8SIA6, CFAP276, HES6, NXT2, STAT1, MLXIPL, SDR9C7, SEPTIN6, PLA2G10, ADAMTS14, PLEKHA8, FZD9, NXN, JADE1, KRT16, RBPMS2, MORN2, LSM6,
NCR1, MOS, SCX, UBE2I, GRK1, USH1C, NUMA1, HTRA2, LIPK, PLA2G4B, CTSC, CROT, SLC41A2, SLC4A2, PDCD1LG2, SPEF2, IL12RB1, ACER2, SDSL, EFCAB9, GBP7, NEXN, OTUD7B, ARHGAP9, DPY19L2,
CDH22, MTUS2, CDKN2AIP, IL33, RABEP2, TFB1M, PRSS36, COX6B2, CCDC8, DDX60, TIE1, HPN, CDKN2D, UBE2D2, KPRP, ALS2CL, YIPF6, RNASEH2C, SSTR5, CYREN, PI15, MS4A5, ELOVL1, ARRDC2, SLCO4A1,
FBXO2, SLC3A1, ANKRD33, SMG9, TIMM17B, PHLDB1, PRSS33, AP5Z1, C2CD3, LAX1, DCPH1, EDN3, POMC, PGF, LCAT, WDR64, AFP, PFAS, TAS1R1, METTL15, CBLN1, NUPR2, TIMP4, FANCD2OS, RHBDF2,
RNF170, CFAP251, ADCY10, PLA2R1, TRMO, PNPLA7, HMG20B, SPINK5, CAD, GREB1, RUNDC3B, PHPT1, GEMIN7, PTPRCAP, GPATCH2, ZNF566, CARD19, HOXA9, MTUS1, PGD, G0S2, FNTB, LAMP1, KRT8, DHRS3,
SH2B2, MRGPRF, ZNHIT6, TSSK3, NKAPL, CYP2R1, FRRS1, CSRP3, NR1I3, COPRS, PPOX, CDYL, OCA2, WNT1, LAMB2, MAP3K6, SPIDR, CDX4, GPAM, GCNT3, LRRC75B, AMPD2, C1R, TAT, CYTL1,
TRIM28, TATDN2, ITGB4, LRRC69, NFKBIE, TKTL2, PRAM1, A4GNT, PTGIR, HPS6, UBAC1, RBMS3, COL1A1, IFNG, RBM47, TNNI1, ZCWPW2, OLIG2, KIF26B, ETFRF1, FBN1, TSFM, IL6ST, XPO4, PGM3,
KCNJ10, RHOG, IP6K3, GUCA2A, NDUFV3, PRICKLE3, STOML3, KANK2, TIPARP, LRRC32, GML, PPCS, FKBP7, TSHZ1, SIGMAR1, ALKBH2, VAMP8, GTF2A1L, HSPB8, APAF1, RGS10, RCAN3, KCTD5, RBP1, FSHB,
PLK1, PPARG, STAP2, LGR4, NUDT12, EMB, PALM2AKAP2, CFAP57, FBXO40, IGFALS, BBS2, KRT27, SLC35G2, STARD9, EI24, CABLES1, MARCHF8, GCA, FAM89B, NKIRAS2, DIO1, ANGPTL1, MYO6, BIRC7, PROX2,
SLC25A45, SPAG9, BTD, AEN, ZNF606, SPAG6, SNRNP25, ELOVL2, IZUMO3, BCL2L14, CCDC63, TAF7L, PRSS42P, POP7, NHS, SLC7A10, UBE2R2, EXOSC3, MPZ, GPR150, ORC3, RORA, CCDC137, TTLL7, G3BP1,
GOSR1, SLC25A20, ATP13A4, CLCA1, CSAD, PIGT, EPHA1, HELB, TNRC6A, DNAJC21, DRC9, PSKH1, THBD, ATP4A, TMEM258, RRAS, CD46, OSBPL7, DPF2, EGFLAM, TMEM150B, BLMH, PCOLCE2, CHRAC1, POLL,
GRIN2D, HMGCLL1, ZNF358, KIF13B, CECR2, RAD51D, FGB, CD209, PNPLA3, WNT10B, UBN2, USH2A, FOXD2, ZNF658, C1orf198, AK3, GCKR, EVPL, SPATC1, CLEC6A, MYO7A, SLC19A1, CYP1A2, CAVIN1, MBNL3,
NSMAF, CSRP2, WASHC4, RGS16, PIGZ, EEF2KMT, GJD2, CCDC54, SLC25A33, FBXL9P, PLTP, HOXD9, EPHX3, NID2, SNX31, DRAM2, PGCKA1, STEAP1, INTS9, DNAJC12, ACSL3, ITK, ACSBG1, IL1R1, MOB2,
ADIPOR2, FNTA, TAF13, MMP8, H1-2, SLC6A9, TRIM16, TMEM126B, SEC16B, TRIM26, ANKRD65, CYSRT1, SIGLEC9, GFI1B, PRODH2, IL2RA, CIAO3, SNX9, PXN, MCM5, BCL9L, ELOVL5, ARHGEF19, MCF2, LRRC18,
ATP1B2, DUS4L, PEG3, CD40, NKRF, ACTRT3, DACH1, ERI2, HOGA1, C2CD2, GBP6, FSD2, KCNK5, ICE2, CCKAR, PLEKHA4, MIEF2, SERPINH1, CRYBB1, PPM1J, SLC43A1, BMP15, STAT5B, DTX3L, FGD3,
CRABP2, ARMC7, EPHA8, TMEM160, NPBWR1, IQUB, SRP19, IGFBP2, TRIM29, EFEMP1, KIRREL1, DNAJC3, SNIP1, SLAIN1, DMC1, MACROD1, PGBDF, NKAIN1, CLEC4D, RBMS1, IRF9, RCBTB1, PPP4R1, LRWD1, SMO,
SAMD15, PYCR3, FOXR2, FADD, LAMA1, MST1R, FLII, ROBO4, VSIG8, F2R, SGO1, SAMD4A, GAS2, ZNF519, MRPS11, RSRC1, RHOC, TCERG1, NRG3, HMX3, IFT122, NUDT17, RHOD, IKZF2, MYH14,
COXFA4L3, ROMO1, TCEAL9, GAL3ST4, KATNIP, ADGRE1, XK, HORMAD2, POU2AF1, P2RY1, HSPB6, CCND3, TKFC, DGCR2, SLC16A4, FGF1, ZCCHC4, G6PC3, PPP1R14D, TEK, ARRDC1, CSGALNACT2, KXD1, MRPS24, ATP2A3,
TMEM208, CLK3, GNAT3, AASDH, TSC22D4, CENPL, AWAT2, GJD3, MID1IP1, HCN2, LRPPRC, FCRL1, PRKAA2, ID1, BKGD, IRAG1, TMEM213, IMPG1, OTX2, ESPNL, LNX1, IDI1, ANK1, CCDC13, P2RX7,
OR9A2, UPP1, FAM89A, BCL7B, FAM20A, YARS1, IL20RA, PDK3, CIMAP2, NAT2, COL15A1, KRT34, DNAAF3, EPPK1, DYDC1, PRX, ELOA, EMILIN2, BPHL, LIPI, MTF1, LRSAM1, NOL7, EIF2B1, MTRR,
KATNA1, AIRE, USP54, PDCD2, GOLIM4, DUS1L, DBX1, BMS1, CIITA, C19orf81, TRIM7, DENND2C, RECQL4, ASPH, FOLR1, POGLUT1, UTP11, ALDH18A1, SELE, PLEKHN1, PRR29, CA5B, GPT, MME, SLC25A30,
KLB, MSN, LHX4, MRPL46, HOXC4, HECA, CALU, FNBP1, PGAP6, DCUN1D1, ABHD3, IKBIP, ADAMTSL4, RABL2A, TMPRSS11A, SLC2A5, MAB21L1, FN1, HECW1, ADAMTSL5, ACE, VCAM1, C2orf68, GPX6, ITPRID1,
CFAP74, CDC42EP1, C11orf97, ACSM5, M6PR, ANO9, ACTA1, GIT2, STPG4, RNASE6, CEP164, ACTR6, SLC16A14, KLC2, OR11A1, LIPT2, ADGRE5, PWWP3B, TSGA10IP, LPO, THUMPD2, HSCB, IDO1, CD81, CELSR1,
COX16, PLSCR3, KAZALD1, SEPHS2, FSHR, SMIM19, ISOC1, PGLYRP1, TEDC2, MARCHF2, SLC39A14, HTR4, CFAP45, RBFA, EDAR, TPD52L3, ADSS1, PCTP, HAPLN4, ITGAE, TXNRD3, KIZ, KIF6, PIM3, ASPG,
PRR5L, OASL, MCAT, GGACT, DIP2C, ZUP1, FAM124B, SLC34A2, HNF1B, LDLR, CFAP119, GADD45A, MRPL54, PTPN22, YIF1B, MSR1, PRELP, PHOX2B, ZFP92, UNC119B, HCRTR1, ECE1, SYAP1, HOATZ, KLRD1,
DPY19L4, DDX51, ZNF219, NUAK2, SAMD10, RAD21, SPON2, NAXE, SLC35E3, PIRT, FCGBP, CHCHD5, ECI1, DLX3, STARD10, VPS18, KIF22, COL11A1, GPSM3, RAF1, TMT1B, AKAP12, RAB3IL1, AGTR2, TEKT4,
SSTR3, DCDC2, ASPA, OR4C3, SLC12A2, UBLCP1, PCDHB16, BRAT1, AS3MT, ITPKB, COMMD8, LTBP3, AK8, GSTO2, CLPSL2, NDUFB7, FBXW8, NOP53, PTS, ATG2A, SPRTN, PLEK2, HES7, SPRY1, SP1,
KLK8, ARAP1, GPR63, CCT8L2, GUCA1B, FAM181B, MTSS1, RGS1, WFDC1, OR1S1, MEAF6, HABP4, IL13RA2, LIG1, SCAMP1, ATP11A, CCR9, ATP7A, YWHAZ, ITPR2, RHCG, MRPL39, PAQR7, IL6R, NACC2,
FGFR3, OLFML1, SLC5A6, PSME2, TMC7, UGP2, CATSPER2
